self proteolysis
Sus scrofa, Gene Ontology annotations

The hydrolysis of proteins into smaller polypeptides and/or amino acids by cleavage of their own peptide bonds.

Identifier: GO:0097264
Synonyms: self-proteolysis
Parent terms: is a proteolysis
Child terms with annotated genes: calcium-dependent self proteolysis (1)
Aspect: biological process
Evidence codes: IEA electronic annotation; ISS sequence or structural similarity

Genes annotated directly (5):
- A0A4X1TFD6: involved in, IEA
- CAPN1 (calpain 1): involved in, IEA; ISS
- CAPN3 (calpain 3): involved in, ISS
- CAPN7 (calpain 7): involved in, IEA
- TMPRSS6 (transmembrane serine protease 6): involved in, IEA
